# Pulmonary surfactant protein B deficiency of

Organism: Homo sapiens
Source: Enrichr library Rare Diseases AutoRIF Gene Lists
Set type: genes associated with a disease
Resource: https://amp.pharm.mssm.edu/geneshot/

Genes (81):
FEV, F8, HSD17B2, COL1A1, BMP4, PLIN2, MGP, CTSH, CCL11, AQP5, CRH, TTF1, STAT3, POLK, TSC1, NAPSA, TERT, SFTPB, PCNA, TF, GAA, ERBB4, CASP3, ABCA3, CYP19A1,
REN, CD4, BMPR1A, RUNX3, KL, NOS2, SCGB1A1, UBC, PRDX5, INS, BAD, CSF3R, SFTPA1, GPAM, BMI1, ACD, DCD, PCYT1A, FGF7, MAPK6, HSPA4L, FGF10, SLC34A2, FLCN, ACOX2,
PRC1, SFTPC, TNF, CDS2, FAS, ABO, DSP, GAL, AKT2, STAT6, POLE, STAT5A, HP, MTOR, MARCO, HSPA4, CD34, SMAD1, FGFR2, FABP4, GLA, FOXF1, NFATC3, HMOX1, NKX2-1,
EPCAM, NAMPT, SFTPA2, PRL, MAL, BCL2L1
